mmu00290 Valine leucine and isoleucine biosynthesis
Mus musculus, miEAA, miRWalk Pathways mature

microRNAs (2):
- mmu-miR-181a-5p
- mmu-miR-297a-5p
